# blood vessel (part 2 of 2)

Organism: Mus musculus
Source: Alliance of Genome Resources curated wild-type expression
Aspect: anatomical structure
Further genes annotated only to more specific terms: 1122

Genes expressed here, continued:
- Fgf9: (TS22, RNA in situ) PMID:14681479
- Cd93: (TS15, RNA in situ) PMID:12644598
- Selenop (selenoprotein P): (TS12, RNA in situ) PMID:22008794; (TS15, RNA in situ) PMID:22008794; 1 more
- Sertad4b: (TS22, RNA in situ) PMID:14681479
- Tmem50b: (TS22, RNA in situ) PMID:14681479
- Ceacam1: (TS23, RNA in situ) PMID:2133556
- Vip: (TS26, immunohistochemistry) PMID:12270041
- Idh3b: (TS22, RNA in situ) PMID:14681479
- Ets1: (TS18, RNA in situ) PMID:8179996; (TS22, RNA in situ) PMID:14681479; 1 more
- Atp8a1: (TS28, knock-in reporter)
- Ltbp2: (TS24, RNA in situ) PMID:9427531
- Mybpc3: (TS22, RNA in situ) PMID:14681479
- Lfng: (TS28, RNA in situ) PMID:12617809
- S1pr3: (TS20, RNA in situ) PMID:18924241
- Cspg4: (TS26, immunohistochemistry) PMID:34124060; (TS21, immunohistochemistry) PMID:19429912; 6 more
- Fth1: (TS22, RNA in situ) PMID:14681479
- Tal1: (TS19, immunohistochemistry) PMID:8118024; (TS23, immunohistochemistry) PMID:8118024; 1 more
- Adgra2: (TS17, RNA in situ) PMID:18848646
- Fbln2 (fibulin 2): (TS21, RNA in situ) PMID:8850569
- Hes3: (TS22, RNA in situ) PMID:14681479
- Copg1: (TS22, RNA in situ) PMID:14681479
- Tkt: (TS22, RNA in situ) PMID:14681479
- Atf6b: (TS22, RNA in situ) PMID:14681479
- Tgfb1: (TS14, RNA in situ) PMID:7485998; (TS17, RNA in situ) PMID:1373953; 6 more
- Thsd1: (TS17, knock-in reporter) PMID:16455951
- Hoxa2: (TS22, RNA in situ) PMID:14681479
- Ca12: (TS22, RNA in situ) PMID:14681479
- Pmel: (TS22, RNA in situ) PMID:14681479
- Ctnna1 (catenin alpha 1): (TS27, immunohistochemistry) PMID:9638336; (TS20, immunohistochemistry) PMID:9638336; 6 more
- Kcnj15: (TS22, RNA in situ) PMID:14681479
- Sema4a: (TS17, RNA in situ) PMID:17318185
- Plpp3 (phospholipid phosphatase 3): (TS18, knock-in reporter) PMID:19123136
- Prdx1 (peroxiredoxin 1): (TS22, RNA in situ) PMID:14681479
- Gsk3b: (TS28, knock-in reporter)
- Ccdc184: (TS22, RNA in situ) PMID:18554416
- Sod1: (TS21, immunohistochemistry) PMID:18716442; (TS22, immunohistochemistry) PMID:18716442; 5 more
- Etfdh: (TS22, RNA in situ) PMID:14681479
- Dusp10 (dual specificity phosphatase 10): (TS22, RNA in situ) PMID:14681479
- Col6a2: (TS22, immunohistochemistry) PMID:8806434
- St6gal1: (TS22, RNA in situ) PMID:14681479
- Gbp2: (TS22, RNA in situ) PMID:14681479
- Calm1 (calmodulin 1): (TS22, RNA in situ) PMID:14681479
- Dtx1: (TS20, RNA in situ) PMID:11731257
- Dusp1: (TS22, RNA in situ) PMID:14681479; (TS22, RNA in situ) PMID:18554416
- Papola: (TS22, RNA in situ) PMID:14681479
- Abhd2: (TS20, knock-in reporter) PMID:15721306
- F3: (TS28, immunohistochemistry) PMID:16409465; (TS20, immunohistochemistry) PMID:8686734
- Ugt2b34: (TS22, RNA in situ) PMID:18554416
- Gja5: (TS26, immunohistochemistry) PMID:12435353; (TS26, immunohistochemistry) PMID:8601030; 3 more
- Epor: (TS16, RNA in situ) PMID:15531367; (TS17, RNA in situ) PMID:15531367
- Epha7: (TS22, RNA in situ) PMID:14681479
- Kit: (TS17, immunohistochemistry) PMID:27389484; (TS12, immunohistochemistry) PMID:27389484; 1 more
- Mmachc: (TS19, RNA in situ) PMID:21536470
- Dlx5: (TS22, RNA in situ) PMID:14681479
- Suclg1: (TS22, RNA in situ) PMID:14681479
- Slco1c1: (TS28, immunohistochemistry) PMID:21878515; (TS28, RNA in situ) PMID:21878515; 1 more
- Tpi1: (TS22, RNA in situ) PMID:14681479
- Elk3 (ETS transcription factor ELK3): (TS15, RNA in situ) PMID:11287193; (TS22, RNA in situ) PMID:11287193; 4 more
- Smad3: (TS22, immunohistochemistry) PMID:35217866
- Actr10 (ARP10 actin-related protein 10): (TS22, RNA in situ) PMID:14681479
- Odc1: (TS22, RNA in situ) PMID:14681479
- Kif5b: (TS22, RNA in situ) PMID:14681479
- Cd63: (TS22, RNA in situ) PMID:21862448
- Vim (vimentin): (TS17, immunohistochemistry) PMID:8651505; (TS22, RNA in situ) PMID:14681479; 1 more
- Smad1: (TS17, RNA in situ) PMID:9566949; (TS23, RNA in situ) PMID:9566949
- Tomm70a: (TS22, RNA in situ) PMID:14681479
- Prrx1: (TS22, RNA in situ) PMID:14681479
- Kif15: (TS22, RNA in situ) PMID:14681479
- Ankrd1: (TS22, RNA in situ) PMID:18554416
- Mrtfb: (TS22, knock-in reporter) PMID:17183527
- Gnai2: (TS22, RNA in situ) PMID:21862448; (TS22, RNA in situ) PMID:14681479
- Nos1: (TS26, immunohistochemistry) PMID:12270041; (TS25, immunohistochemistry) PMID:12270041
- Twsg1: (TS21, immunohistochemistry) PMID:16905550
- Ltbp4: (TS22, RNA in situ) PMID:18554416
- Cyp26a1: (TS13, RNA in situ) PMID:11520679; (TS12, RNA in situ) PMID:11520679
- Scg2 (secretogranin II): (TS22, RNA in situ) PMID:14681479
- Amelx: (TS23, immunohistochemistry) PMID:19097165; (TS26, immunohistochemistry) PMID:19097165; 2 more
- Tle3: (TS22, RNA in situ) PMID:14681479
- Cdh11: (TS22, RNA in situ) PMID:14681479
- Galk2: (TS22, RNA in situ) PMID:14681479
- Acad9: (TS22, RNA in situ) PMID:14681479
- Eng: (TS19, immunohistochemistry) PMID:21601656
- Man2b1: (TS22, RNA in situ) PMID:14681479
- Hs6st1: (TS22, RNA in situ) PMID:14681479
- Nrp1: (TS22, immunohistochemistry) PMID:21059704; (TS22, immunohistochemistry) PMID:8748368; 5 more
- Abracl: (TS22, RNA in situ) PMID:14681479
- Adcy7: (TS28, knock-in reporter)
- Arhgap11a (Rho GTPase activating protein 11A): (TS22, RNA in situ) PMID:14681479
- Dll1: (TS25, knock-in reporter) PMID:10473134; (TS25, RNA in situ) PMID:12971992
- Frzb: (TS22, RNA in situ) PMID:14681479
- Tagln: (TS22, RNA in situ) PMID:8575061; (TS25, RNA in situ) PMID:8575061; 6 more
- Chrm3: (TS22, RNA in situ) PMID:14681479
- Hsd11b1: (TS22, RNA in situ) PMID:14681479
- Hbb-b2: (TS28, RNA in situ) PMID:24154525
- Cd81: (TS22, RNA in situ) PMID:14681479
- Maob: (TS26, RNA in situ) PMID:12900932
- Adipor2: (TS28, knock-in reporter)
- Ccn3 (cellular communication network factor 3): (TS22, RNA in situ) PMID:14681479
- Anp32a: (TS22, RNA in situ) PMID:14681479
- Col15a1: (TS20, immunohistochemistry) PMID:11827796; (TS26, immunohistochemistry) PMID:11827796; 3 more
- Adarb2: (TS22, RNA in situ) PMID:14681479
- Man1a2: (TS22, RNA in situ) PMID:14681479
- Tm7sf3: (TS22, RNA in situ) PMID:14681479
- Mmut: (TS20, RNA in situ) PMID:23022071
- Lhx9: (TS22, RNA in situ) PMID:14681479; (TS22, RNA in situ) PMID:17953485
- Ywhae: (TS22, RNA in situ) PMID:14681479
- Angpt1 (angiopoietin 1): (TS20, RNA in situ) PMID:9204896
- Lgals1: (TS22, RNA in situ) PMID:18554416
- Ephb4: (TS24, RNA in situ) PMID:7478528; (TS26, knock-in reporter) PMID:23129351; 1 more
- Foxf2: (TS20, RNA in situ) PMID:14745957; (TS19, RNA in situ) PMID:14745957; 1 more
- Kif4: (TS22, RNA in situ) PMID:14681479
- Csrp2: (TS20, RNA in situ) PMID:11748300
- Jag2: (TS25, RNA in situ) PMID:12971992; (TS28, RNA in situ) PMID:12617809; 1 more
- Nsun3: (TS17, RNA in situ) PMID:23816522
- Ckb: (TS26, RNA in situ) PMID:10417818
- Adat1: (TS22, RNA in situ) PMID:14681479
- Pdk1: (TS22, RNA in situ) PMID:14681479
- Gata2: (TS15, knock-in reporter) PMID:16461905; (TS22, RNA in situ) PMID:14681479
- Pcbp2: (TS12, RNA in situ) PMID:12951055
- Ccn2: (TS28, RNA in situ) PMID:22407321; (TS24, RNA in situ) PMID:12712324; 4 more
- Slc6a9: (TS28, knock-in reporter)
- Rbpms: (TS19, RNA in situ) PMID:40602408
- Cpt2: (TS22, RNA in situ) PMID:14681479
- Sparc: (TS17, immunohistochemistry) PMID:18366138; (TS28, RNA in situ) PMID:15226823; 3 more
- Birc5: (TS22, RNA in situ) PMID:14681479
- Diras2: (TS27, RNA in situ) PMID:15226823; (TS28, RNA in situ) PMID:15226823
- Grn: (TS23, knock-in reporter) PMID:20737593
- Abcf2: (TS22, RNA in situ) PMID:14681479
- G3bp1 (G3BP stress granule assembly factor 1): (TS22, RNA in situ) PMID:14681479
- Otp: (TS22, RNA in situ) PMID:14681479
- Vsnl1: (TS17, immunohistochemistry) PMID:22138150
- Cdh8: (TS22, RNA in situ) PMID:14681479; (TS22, RNA in situ) PMID:17953485
- Uqcrc1: (TS22, RNA in situ) PMID:14681479
- Slc39a10: (TS23, RNA in situ) PMID:21267068
- Pde2a: (TS23, immunohistochemistry) PMID:19506089
- Ywhag: (TS22, RNA in situ) PMID:14681479
- Slc7a1: (TS23, RNA in situ) PMID:21267068
- Plcb3: (TS22, RNA in situ) PMID:14681479
- Efemp2 (epidermal growth factor-containing fibulin-like extracellular matrix protein 2): (TS28, knock-in reporter)
- Map3k7cl: (TS22, RNA in situ) PMID:14681479
- Itgb1: (TS22, RNA in situ) PMID:7521231
- Efna5: (TS22, RNA in situ) PMID:14681479
- Ccdc80: (TS24, immunohistochemistry) PMID:18757743
- Igfbp3: (TS15, RNA in situ) PMID:9685224; (TS19, RNA in situ) PMID:9685224; 1 more
- Ptch2: (TS28, knock-in reporter)
- Emp3: (TS22, RNA in situ) PMID:18554416
- Plpp1: (TS25, RNA in situ) PMID:19389629
- Dazap1: (TS22, RNA in situ) PMID:14681479
- Ca15 (carbonic anhydrase 15): (TS22, RNA in situ) PMID:14681479
- H19: (TS22, RNA in situ) PMID:21862448
- Sema5a (sema domain, seven thrombospondin repeats (type 1 and type 1-like), transmembrane domain (TM) and short cytoplasmic domain, (semaphorin) 5A): (TS28, knock-in reporter); (TS22, RNA in situ) PMID:14681479
- Pfkm: (TS22, RNA in situ) PMID:14681479
- Aldh1a2 (aldehyde dehydrogenase family 1, subfamily A2): (TS22, RNA in situ) PMID:14681479
- Ubr2: (TS22, RNA in situ) PMID:18554416
- Arnt2: (TS23, RNA in situ) PMID:12502753; (TS25, RNA in situ) PMID:12502753
- Runx1: (TS12, knock-in reporter) PMID:24632399; (TS12, knock-in reporter) PMID:17377529; 4 more
- Ppox: (TS22, RNA in situ) PMID:14681479
- Usp16: (TS22, RNA in situ) PMID:14681479
- Mars1: (TS22, RNA in situ) PMID:14681479
- Cux1: (TS22, RNA in situ) PMID:14681479
- Ptprc: (TS20, immunohistochemistry) PMID:22753134
- Chst2: (TS22, RNA in situ) PMID:14681479
- Zfand5: (TS22, RNA in situ) PMID:14681479
- Ntrk3: (TS22, RNA in situ) PMID:14681479; (TS17, RNA in situ) PMID:18848646
- Pold1 (polymerase (DNA directed), delta 1, catalytic subunit): (TS22, RNA in situ) PMID:14681479
- Hnf1b: (TS25, RNA in situ) PMID:1685890
- Drd2: (TS22, RNA in situ) PMID:14681479
- Cd38: (TS22, RNA in situ) PMID:14681479
- Dusp16: (TS22, RNA in situ) PMID:14681479
- Hspb8: (TS22, RNA in situ) PMID:14681479
- Parvb: (TS22, RNA in situ) PMID:14681479
- Fzd4: (TS22, RNA in situ) PMID:14681479
- Tnrc6a: (TS22, RNA in situ) PMID:14681479
- Slc38a5: (TS23, RNA in situ) PMID:21267068
- Fabp3: (TS22, RNA in situ) PMID:14681479
- Ext2: (TS22, RNA in situ) PMID:14681479
- P2rx3: (TS22, immunohistochemistry) PMID:12351197
- Slc30a1: (TS23, RNA in situ) PMID:21267068
- Mecom: (TS22, RNA in situ) PMID:14681479
- Mgp: (TS22, RNA in situ) PMID:14681479
- Col6a1: (TS28, immunohistochemistry) PMID:8853993; (TS22, RNA in situ) PMID:14681479; 2 more
- Bdnf: (TS22, RNA in situ) PMID:14681479; (TS22, RNA in situ) PMID:17953485
- Hagh (hydroxyacyl glutathione hydrolase): (TS22, RNA in situ) PMID:14681479
- Gucy1a1: (TS22, RNA in situ) PMID:14681479
- Tbx18: (TS26, immunohistochemistry) PMID:34124060; (TS24, immunohistochemistry) PMID:34124060; 2 more
- Srgap3: (TS22, RNA in situ) PMID:14681479
- Plxnb2: (TS22, RNA in situ) PMID:14681479
- Lef1: (TS22, RNA in situ) PMID:14681479
- Dpf2: (TS22, RNA in situ) PMID:14681479
- Smoc2: (TS24, immunohistochemistry) PMID:18757743
- Parva: (TS22, RNA in situ) PMID:14681479
- Slc38a3: (TS23, RNA in situ) PMID:21267068
- Dkk3: (TS20, RNA in situ) PMID:10495270; (TS22, RNA in situ) PMID:14681479
- Ak3: (TS22, RNA in situ) PMID:14681479
- Lig1: (TS22, RNA in situ) PMID:14681479
- Acvrl1: (TS14, RNA in situ) PMID:11062473; (TS15, knock-in reporter) PMID:12970115; 2 more
- Kcne3: (TS22, RNA in situ) PMID:18554416
- Pkhd1 (polycystic kidney and hepatic disease 1): (TS22, RNA in situ) PMID:12191969; (TS23, RNA in situ) PMID:12191969
- Itga4: (TS28, RNA in situ) PMID:22407321; (TS23, immunohistochemistry) PMID:7526952; 3 more
- Slc39a8: (TS23, RNA in situ) PMID:21267068
- Zbtb20: (TS22, RNA in situ) PMID:17953485; (TS22, RNA in situ) PMID:14681479
- Tgfb2: (TS19, RNA in situ) PMID:12815630
- Sema6c: (TS28, knock-in reporter)
- Cdh13 (cadherin 13): (TS22, RNA in situ) PMID:17953485; (TS22, RNA in situ) PMID:14681479
- Brk1: (TS21, knock-in reporter) PMID:20861187
- Gls: (TS22, RNA in situ) PMID:14681479
- Tab2: (TS22, RNA in situ) PMID:14681479
- Polr1e: (TS22, RNA in situ) PMID:14681479
- Tspyl2 (TSPY-like 2): (TS22, immunohistochemistry) PMID:12619135; (TS24, immunohistochemistry) PMID:12619135; 4 more
- Id2: (TS20, RNA in situ) PMID:7637581
- Fzd1: (TS28, knock-in reporter)
- Asb4: (TS22, RNA in situ) PMID:14681479
- Map3k11: (TS22, RNA in situ) PMID:18554416
- Tcf7: (TS22, RNA in situ) PMID:14681479
- Fzd6: (TS28, knock-in reporter); (TS22, RNA in situ) PMID:19389629; 1 more
- Gabbr1 (gamma-aminobutyric acid type B receptor subunit 1): (TS28, knock-in reporter)
- Slc19a1: (TS22, RNA in situ) PMID:12466854
- Ogt: (TS22, RNA in situ) PMID:14681479
- Itgb5 (integrin beta 5): (TS17, RNA in situ) PMID:11936189
- Sfrp2 (secreted frizzled-related protein 2): (TS22, RNA in situ) PMID:14681479
- Cyp26b1: (TS22, RNA in situ) PMID:14681479
- Chaf1b: (TS22, RNA in situ) PMID:14681479
- Bcat2: (TS22, RNA in situ) PMID:14681479
- Epo: (TS16, RNA in situ) PMID:15531367; (TS17, RNA in situ) PMID:15531367
- Nrp2: (TS28, immunohistochemistry) PMID:21852397
- Glul: (TS22, RNA in situ) PMID:14681479
- Ror2: (TS28, immunohistochemistry) PMID:23850867
- Kifc1: (TS22, RNA in situ) PMID:14681479
- Neurog1: (TS22, RNA in situ) PMID:17953485
- Tinagl1 (tubulointerstitial nephritis antigen-like 1): (TS22, RNA in situ) PMID:18554416
- Sema3c: (TS22, RNA in situ) PMID:14681479
- Spry1: (TS28, knock-in reporter) PMID:27621461
- Lrp5: (TS22, RNA in situ) PMID:14681479
- C3ar1: (TS22, RNA in situ) PMID:21862448
- Ncaph: (TS22, RNA in situ) PMID:34321999
- Dmd: (TS17, knock-in reporter) PMID:9626497; (TS23, RNA in situ) PMID:7987307
- Pde3a: (TS22, RNA in situ) PMID:14681479
- Sv2a: (TS22, RNA in situ) PMID:14681479
- Smc4: (TS22, RNA in situ) PMID:14681479
- Pcdhg: (TS22, RNA in situ) PMID:14681479
- Inhbb (inhibin beta-B): (TS21, RNA in situ) PMID:7821227
- Csl: (TS22, RNA in situ) PMID:14681479
- Gpx7: (TS22, RNA in situ) PMID:14681479
- Smpd1: (TS22, RNA in situ) PMID:14681479
- Slco2b1: (TS23, RNA in situ) PMID:21267068
- Foxc1: (TS19, knock-in reporter) PMID:9635428
- Cxadr: (TS24, immunohistochemistry) PMID:15979067
- Clybl: (TS22, RNA in situ) PMID:14681479
- Gsx1: (TS22, RNA in situ) PMID:14681479
- Rgs3: (TS20, RNA in situ) PMID:19243017
- Gapdh: (TS22, RNA in situ) PMID:14681479
- Ogdh: (TS22, RNA in situ) PMID:14681479
- Gyg1: (TS20, knock-in reporter) PMID:27626380
- Septin5: (TS22, RNA in situ) PMID:14681479
- Cldn5: (TS22, RNA in situ) PMID:21862448; (TS26, immunohistochemistry) PMID:12435353; 2 more
- Nfia: (TS22, RNA in situ) PMID:14681479
- Pip5k1a: (TS22, RNA in situ) PMID:14681479
- Itga3 (integrin alpha 3): (TS28, RNA in situ) PMID:9019241
- Glud1: (TS22, RNA in situ) PMID:14681479
- Ppp1r13b: (TS22, knock-in reporter) PMID:18304521
- Marcksl1: (TS22, RNA in situ) PMID:14681479
- Tenm1: (TS22, RNA in situ) PMID:14681479
- Rbp1: (TS20, RNA in situ) PMID:1966045
- Msx1: (TS21, knock-in reporter) PMID:9256350
- Hbb-y: (TS22, RNA in situ) PMID:21862448; (TS22, RNA in situ) PMID:18554416
- Itga9: (TS20, immunohistochemistry) PMID:8601035
- Septin7: (TS22, RNA in situ) PMID:14681479
- Slc6a20b: (TS23, RNA in situ) PMID:21267068
- Notch4: (TS28, RNA in situ) PMID:12617809; (TS25, RNA in situ) PMID:12971992; 5 more
- Fgf11: (TS22, RNA in situ) PMID:14681479
- Mdh1: (TS22, RNA in situ) PMID:14681479
- Prnp: (TS15, immunohistochemistry) PMID:21858045
- Negr1: (TS22, RNA in situ) PMID:14681479
- Pln: (TS22, RNA in situ) PMID:14681479
- Ppp4c: (TS25, RNA in situ) PMID:19389629
- Art4: (TS22, RNA in situ) PMID:14681479
- Ehd2: (TS26, RNA in situ) PMID:31600286
- Heg1: (TS22, RNA in situ) PMID:21862448
- Suox: (TS22, RNA in situ) PMID:14681479
- Vtn (vitronectin): (TS25, RNA in situ) PMID:7544171; (TS20, RNA in situ) PMID:7544171; 8 more
- Pde5a: (TS22, RNA in situ) PMID:14681479
- Mtmr2: (TS28, knock-in reporter)
- Cmklr1: (TS28, RNA in situ) PMID:9144535
- Myl3: (TS22, RNA in situ) PMID:18554416
- Gch1: (TS22, RNA in situ) PMID:14681479
- Impa1 (inositol (myo)-1(or 4)-monophosphatase 1): (TS22, RNA in situ) PMID:14681479
- Mapk1: (TS22, RNA in situ) PMID:14681479
- Epas1: (TS15, RNA in situ) PMID:9545558; (TS21, RNA in situ) PMID:9545558; 1 more
- Npr3: (TS17, RNA in situ) PMID:15196958
- Sat1: (TS24, RNA in situ) PMID:15226823; (TS28, RNA in situ) PMID:15226823; 1 more
- Pdgfa: (TS21, immunohistochemistry) PMID:7649812; (TS23, immunohistochemistry) PMID:7649812; 2 more
- Grk5: (TS28, knock-in reporter)
- Lhx3: (TS22, RNA in situ) PMID:14681479
- Fgf2: (TS22, RNA in situ) PMID:14681479
- Il33 (interleukin 33): (TS26, immunohistochemistry) PMID:24076135; (TS25, immunohistochemistry) PMID:24076135
- Syncrip: (TS22, RNA in situ) PMID:14681479
- Foxp1: (TS26, immunohistochemistry) PMID:14516685; (TS24, immunohistochemistry) PMID:14516685
- Kpna2: (TS22, RNA in situ) PMID:14681479
- Plcg1 (phospholipase C, gamma 1): (TS15, knock-in reporter) PMID:11744703
- Jarid2: (TS22, RNA in situ) PMID:14681479
- Ano6: (TS19, RNA in situ) PMID:19059364
- Klf13: (TS22, immunohistochemistry) PMID:17053787
- Prkag2: (TS22, RNA in situ) PMID:14681479
- Cnn1: (TS21, RNA in situ) PMID:8636144; (TS28, RNA in situ) PMID:8636144
- Gata3: (TS22, RNA in situ) PMID:14681479
- Pcdh12: (TS15, RNA in situ) PMID:18246200; (TS13, RNA in situ) PMID:18246200
- Sco1 (SCO1 cytochrome c oxidase assembly protein): (TS28, immunohistochemistry) PMID:20864674
- Tln1 (talin 1): (TS22, RNA in situ) PMID:34321999; (TS22, RNA in situ) PMID:18554416
- Bin1: (TS17, immunohistochemistry) PMID:10036185
- Ly76: (TS15, immunohistochemistry) PMID:16099728
- Chst3: (TS28, knock-in reporter)
- Gpc4: (TS21, RNA in situ) PMID:7657705
- Dlk1: (TS22, RNA in situ) PMID:14681479
- Klhl6: (TS13, RNA in situ) PMID:22008794; (TS12, RNA in situ) PMID:22008794
- Foxo1: (TS17, knock-in reporter) PMID:21397048; (TS26, knock-in reporter) PMID:21397048; 3 more
- Ctsc: (TS28, knock-in reporter)
- Prodh2: (TS22, RNA in situ) PMID:14681479
- Dkk1: (TS20, RNA in situ) PMID:10495270
- Bub1b (BUB1B, mitotic checkpoint serine/threonine kinase): (TS22, RNA in situ) PMID:14681479
- Slc9a6 (solute carrier family 9 (sodium/hydrogen exchanger), member 6): (TS28, knock-in reporter)
- Adamts9: (TS25, RNA in situ) PMID:15939373; (TS28, RNA in situ) PMID:15939373; 1 more
- Dbt: (TS22, RNA in situ) PMID:14681479
- H2bc4: (TS22, RNA in situ) PMID:14681479
- Cacna1c: (TS28, knock-in reporter)
- Mdk: (TS22, RNA in situ) PMID:14681479
- Gja4: (TS26, immunohistochemistry) PMID:12435353
- Llgl1: (TS22, RNA in situ) PMID:14681479
- Ca4: (TS22, RNA in situ) PMID:17626619
- Gabrb1: (TS22, RNA in situ) PMID:14681479; (TS22, RNA in situ) PMID:17953485
- Plp1: (TS22, RNA in situ) PMID:14681479
- Unc5b: (TS19, RNA in situ) PMID:12351186; (TS24, RNA in situ) PMID:23457482; 2 more
- Uncx: (TS22, RNA in situ) PMID:14681479
- Col8a2: (TS24, immunohistochemistry) PMID:1847345
- Acaa2: (TS22, RNA in situ) PMID:14681479
- Aff4: (TS22, RNA in situ) PMID:14681479
- Uox: (TS22, RNA in situ) PMID:14681479
- Jup: (TS28, immunohistochemistry) PMID:9638336; (TS24, immunohistochemistry) PMID:9638336; 4 more
- Runx1t1: (TS22, RNA in situ) PMID:14681479
- Fgf18: (TS22, RNA in situ) PMID:14681479
- Uchl1: (TS22, RNA in situ) PMID:14681479
- Fhl1: (TS22, RNA in situ) PMID:14681479
- Lmod1 (leiomodin 1 (smooth muscle)): (TS28, immunohistochemistry) PMID:22157009
- Ldha: (TS22, RNA in situ) PMID:14681479
- Gsn: (TS22, RNA in situ) PMID:14681479
- Pfkp: (TS22, RNA in situ) PMID:14681479
- Pde9a: (TS22, RNA in situ) PMID:14681479
- Ror1: (TS22, RNA in situ) PMID:14681479
- Mki67: (TS26, immunohistochemistry) PMID:17901120; (TS22, RNA in situ) PMID:21862448; 1 more
- F2r: (TS15, RNA in situ) PMID:20152175; (TS20, RNA in situ) PMID:8291612; 1 more
- Gars1: (TS22, RNA in situ) PMID:14681479
- Col8a1: (TS24, immunohistochemistry) PMID:1847345
- Arnt: (TS23, RNA in situ) PMID:12502753; (TS27, RNA in situ) PMID:12502753; 2 more
- Slc31a1: (TS23, RNA in situ) PMID:21267068
- Erh (ERH mRNA splicing and mitosis factor): (TS22, RNA in situ) PMID:14681479
- Hand1: (TS22, RNA in situ) PMID:14681479
- Hspb7: (TS22, RNA in situ) PMID:14681479
- Ext1: (TS22, RNA in situ) PMID:14681479
- Tmem245: (TS22, RNA in situ) PMID:18554416
- Dhh: (TS22, RNA in situ) PMID:7589793; (TS19, RNA in situ) PMID:7589793
- Cxcl12: (TS22, RNA in situ) PMID:14681479; (TS20, RNA in situ) PMID:20003423
- Ptprm: (TS15, knock-in reporter) PMID:12895029; (TS20, knock-in reporter) PMID:12895029; 4 more
- Per2: (TS22, RNA in situ) PMID:14681479
- Calm3: (TS22, RNA in situ) PMID:14681479
- Cpt1a (carnitine palmitoyltransferase 1a, liver): (TS22, RNA in situ) PMID:14681479
- Itga5: (TS15, immunohistochemistry) PMID:9334279
- Bmpr1b: (TS17, RNA in situ) PMID:7750489
- Plod2: (TS22, RNA in situ) PMID:14681479
- Tmeff1: (TS22, RNA in situ) PMID:14681479
- Casp12: (TS28, knock-in reporter)
- Snhg11: (TS24, RNA in situ) PMID:15226823
- Nkx2-1 (NK2 homeobox 1): (TS22, RNA in situ) PMID:14681479
- Nrip1: (TS22, RNA in situ) PMID:14681479
- Lhx6: (TS22, RNA in situ) PMID:14681479
- Pfkl: (TS22, RNA in situ) PMID:14681479
- Col12a1: (TS24, immunohistochemistry) PMID:8334298; (TS19, immunohistochemistry) PMID:8334298
- Arf3: (TS22, RNA in situ) PMID:14681479
- Cd59a (CD59a antigen): (TS28, immunohistochemistry) PMID:11471050
- Lox: (TS22, RNA in situ) PMID:14681479
- Fh1: (TS22, RNA in situ) PMID:14681479
- Hey2: (TS25, RNA in situ) PMID:12971992
- Slc6a6: (TS23, RNA in situ) PMID:21267068
- Crabp1: (TS22, RNA in situ) PMID:14681479
- Pald1: (TS17, knock-in reporter) PMID:22354871; (TS22, knock-in reporter) PMID:22354871; 1 more
- Adamts5: (TS28, knock-in reporter); (TS22, RNA in situ) PMID:14681479
- Fgg: (TS13, RNA in situ) PMID:22008794; (TS12, RNA in situ) PMID:22008794
- Dld: (TS22, RNA in situ) PMID:14681479
- Igf1: (TS22, RNA in situ) PMID:14681479
- Hspg2: (TS28, immunohistochemistry) PMID:9337134; (TS28, immunohistochemistry) PMID:18570250; 5 more
- Myl9: (TS22, RNA in situ) PMID:18554416
- Pld3: (TS22, RNA in situ) PMID:14681479
- Cpe: (TS22, RNA in situ) PMID:14681479
- Pecam1: (TS24, immunohistochemistry) PMID:8555485; (TS24, immunohistochemistry) PMID:11507774; 144 more
- Akr1a1: (TS22, RNA in situ) PMID:14681479
- Esrrg: (TS28, knock-in reporter)
- Fos: (TS22, RNA in situ) PMID:18554416
- Itga2b: (TS16, immunohistochemistry) PMID:11884039
- Ano1: (TS20, RNA in situ) PMID:19059364; (TS19, RNA in situ) PMID:19059364; 4 more
- Smim11 (small integral membrane protein 11): (TS22, RNA in situ) PMID:14681479
- Pdgfb: (TS23, immunohistochemistry) PMID:7649812; (TS21, immunohistochemistry) PMID:7649812
- Gpr101: (TS22, RNA in situ) PMID:14681479
- Nf2: (TS22, RNA in situ) PMID:14681479
- Dapk1: (TS15, RNA in situ) PMID:16061358
- Trp53bp2: (TS22, RNA in situ) PMID:14681479
- Cdh6: (TS22, RNA in situ) PMID:14681479
- Tnni3: (TS22, RNA in situ) PMID:14681479
- Gja1: (TS22, RNA in situ) PMID:14681479; (TS22, RNA in situ) PMID:21862448
- Smc2: (TS22, RNA in situ) PMID:14681479
- Sct: (TS22, RNA in situ) PMID:18554416
- Rhoj: (TS15, RNA in situ) PMID:21148427
- Slc38a2: (TS23, RNA in situ) PMID:21267068
- S100a10: (TS22, RNA in situ) PMID:14681479
- Plcg2: (TS22, RNA in situ) PMID:14681479
- Fzd2: (TS22, RNA in situ) PMID:14681479; (TS22, RNA in situ) PMID:17953485
- Got1: (TS22, RNA in situ) PMID:14681479
- Myl7: (TS22, RNA in situ) PMID:18554416
- Bub1: (TS22, RNA in situ) PMID:14681479
- Igfbp7 (insulin-like growth factor binding protein 7): (TS28, knock-in reporter) PMID:19542015; (TS28, immunohistochemistry) PMID:19542015
- Kcnh5: (TS28, knock-in reporter)
- Golga4: (TS22, RNA in situ) PMID:18554416; (TS22, RNA in situ) PMID:14681479
- Hnrnpdl: (TS22, RNA in situ) PMID:14681479
- Hk2: (TS22, RNA in situ) PMID:14681479
- Slc25a3: (TS22, RNA in situ) PMID:14681479
- Grik5: (TS28, knock-in reporter)
- Nrk: (TS22, RNA in situ) PMID:14681479
- Lamb1: (TS20, RNA in situ) PMID:8359228
- Fgf12: (TS22, RNA in situ) PMID:14681479
- Sdhd: (TS22, RNA in situ) PMID:14681479
- S1pr1: (TS20, RNA in situ) PMID:18924241; (TS19, RNA in situ) PMID:18924241; 3 more
- Aldh7a1: (TS22, RNA in situ) PMID:14681479
- Tubb4a: (TS22, RNA in situ) PMID:14681479
- Tnc: (TS25, immunohistochemistry) PMID:8601035; (TS28, immunohistochemistry) PMID:7687262
- Ambp: (TS21, immunohistochemistry) PMID:12204273; (TS23, immunohistochemistry) PMID:12204273
- Macroh2a1: (TS22, RNA in situ) PMID:14681479
- Pgk1 (phosphoglycerate kinase 1): (TS22, RNA in situ) PMID:14681479
- Adcy3: (TS22, RNA in situ) PMID:14681479; (TS28, knock-in reporter)
- Slc35f2: (TS23, RNA in situ) PMID:21267068
- Foxc2: (TS20, RNA in situ) PMID:8674414
- Nek6: (TS22, RNA in situ) PMID:14681479
- Smad5: (TS17, RNA in situ) PMID:10079220
- Wnk1: (TS22, RNA in situ) PMID:14681479; (TS17, immunohistochemistry) PMID:23451271
- Lpar4: (TS17, RNA in situ) PMID:20713964; (TS26, RNA in situ) PMID:20713964
- Mmrn2: (TS15, RNA in situ) PMID:14996434; (TS13, RNA in situ) PMID:14996434
- Btd: (TS17, immunohistochemistry) PMID:16107307
- Gtf2i: (TS18, immunohistochemistry) PMID:20642858; (TS23, immunohistochemistry) PMID:20642858; 1 more
- Cpz: (TS22, RNA in situ) PMID:14681479
- Sox13: (TS22, knock-in reporter) PMID:30638933
- Mest: (TS22, RNA in situ) PMID:18554416
- Rbm4: (TS22, RNA in situ) PMID:14681479
- Enc1: (TS22, RNA in situ) PMID:14681479
- Degs1: (TS22, RNA in situ) PMID:14681479
- F8: (TS25, immunohistochemistry) PMID:20624989; (TS23, immunohistochemistry) PMID:19926856; 1 more
- Cpxm1: (TS22, RNA in situ) PMID:14681479
- Cxcr2: (TS20, immunohistochemistry) PMID:11444905
- Fgfr3: (TS22, RNA in situ) PMID:14681479
- Sucla2: (TS22, RNA in situ) PMID:14681479
- Olr1: (TS15, RNA in situ) PMID:22001547
- Prox1 (prospero homeobox 1): (TS20, immunohistochemistry) PMID:22753134
- Hmgn1: (TS22, RNA in situ) PMID:14681479
- Fgf1: (TS22, RNA in situ) PMID:14681479
- Gpam: (TS22, RNA in situ) PMID:14681479
- Bcas3 (BCAS3 microtubule associated cell migration factor): (TS17, RNA in situ) PMID:16099728; (TS15, immunohistochemistry) PMID:16099728; 3 more
- Col4a3: (TS28, immunohistochemistry) PMID:8562707
- Bace2: (TS28, RNA in situ) PMID:11032903; (TS22, RNA in situ) PMID:18554416; 1 more
- Slc3a2: (TS23, RNA in situ) PMID:21267068
- Idh2: (TS22, RNA in situ) PMID:14681479
- Cerk: (TS22, RNA in situ) PMID:14681479
- Apcdd1: (TS15, RNA in situ) PMID:15465500; (TS19, RNA in situ) PMID:15465500; 1 more
- Atp1a2: (TS22, RNA in situ) PMID:14681479
- Prkar1b: (TS22, RNA in situ) PMID:14681479
- Adamts10 (ADAM metallopeptidase with thrombospondin type 1 motif 10): (TS23, RNA in situ) PMID:15355968
- Fgfr1: (TS22, RNA in situ) PMID:14681479
- Ndrg2: (TS22, RNA in situ) PMID:14681479
- Myzap: (TS14, RNA in situ) PMID:20093627
- Galk1: (TS22, RNA in situ) PMID:14681479
- Aco2: (TS22, RNA in situ) PMID:14681479
- Plin1: (TS24, immunohistochemistry) PMID:26243869
- Sgk1: (TS19, RNA in situ) PMID:11335130; (TS15, RNA in situ) PMID:11335130; 4 more
- Bmp4: (TS22, RNA in situ) PMID:14681479
- Slc1a4: (TS23, RNA in situ) PMID:21267068
- Siah1b: (TS22, RNA in situ) PMID:14681479
- Fbn1: (TS24, RNA in situ) PMID:7744963
- Mapkapk2: (TS28, knock-in reporter)
- Pf4: (TS22, RNA in situ) PMID:18554416
- Mcm5: (TS22, RNA in situ) PMID:14681479
- Slc7a8: (TS28, knock-in reporter)
- Eln: (TS22, RNA in situ) PMID:15900406
- Tgfb3 (transforming growth factor, beta 3): (TS20, immunohistochemistry) PMID:1955457; (TS19, RNA in situ) PMID:12815630

Identifier: EMAPA:32743
Parent terms: is a vascular element
Child terms with annotated genes: renal large blood vessel (53); arterial blood vessel (1265); blood vessel endothelium (150); capillary (29); heart blood vessel (71); tail blood vessel (4); venous blood vessel (176); blood vessel layer (201); great vessel of heart (1194); head blood vessel (106); trunk blood vessel (42); blood vessel wall (1); skin blood vessel (3); thymus blood vessel (2)
